Organism: Candida tropicalis MYA-3404
Source: Gene Ontology annotations
Aspect: biological process
Evidence codes: IEA electronic annotation

Genes annotated directly (1):
- FLO8 (Flo8p): acts upstream of or within, IEA

Further genes annotated to more specific terms (8):
CYR1, FGR3, GRR1, PDE2, PTC2, RCA1, SSN3, UME6

GO term: response to carbon dioxide
Any process that results in a change in state or activity of a cell or an organism (in terms of movement, secretion, enzyme production, gene expression, etc.) as a result of a carbon dioxide (CO2) stimulus.
Identifier: GO:0010037
Parent terms: is a response to oxygen-containing compound
Child terms with annotated genes: cellular response to carbon dioxide (8)
